Organism: Candidozyma auris
Source: Gene Ontology annotations
Aspect: molecular function
Further genes annotated only to more specific terms: 584
Evidence codes: IEA electronic annotation

Genes annotated directly: enables, IEA (367):
CJI97_001015, CJI97_000847, B9J08_000725, CJI97_004557, B9J08_002661, CJI97_005710, CJI97_000577, CJI97_003167, B9J08_000194, B9J08_004322, B9J08_001336, CJI97_003125, CJI97_001103, CJI97_000184, B9J08_003512, CJI97_001128, CJI97_002190, B9J08_003053, B9J08_004495, CJI97_002145, B9J08_000188, CJI97_002987, CJI97_002929, CJI97_001809, B9J08_004432,
B9J08_002289, CJI97_002355, CJI97_004656, CJI97_002058, CJI97_003347, CJI97_002842, B9J08_000109, CJI97_001970, B9J08_000774, CJI97_003152, CJI97_003665, B9J08_004756, SET1, B9J08_000226, CJI97_004957, B9J08_003923, CJI97_001832, B9J08_003095, CJI97_002486, CJI97_000086, B9J08_000327, CJI97_001544, B9J08_004321, B9J08_001122, B9J08_001343,
CJI97_003522, CJI97_000364, CJI97_002559, B9J08_003688, B9J08_004620, B9J08_000708, CJI97_000891, CJI97_000766, CJI97_004231, CJI97_001107, CJI97_004828, CJI97_003608, B9J08_003600, B9J08_005373, B9J08_002957, CJI97_003822, B9J08_002283, B9J08_001145, CJI97_005200, CJI97_004507, CJI97_005170, B9J08_001766, B9J08_002284, CJI97_000327, CJI97_002287,
B9J08_002253, B9J08_004676, CJI97_003983, B9J08_001410, CJI97_001589, CJI97_000126, B9J08_001132, CJI97_000227, B9J08_000537, CJI97_004665, B9J08_002294, CJI97_003489, B9J08_005151, CJI97_000467, CJI97_005226, B9J08_003503, CJI97_002855, B9J08_000933, CJI97_002285, CJI97_005235, B9J08_005233, B9J08_002572, CJI97_001910, CJI97_002714, CJI97_005568,
CJI97_001241, B9J08_003082, CJI97_002849, B9J08_002903, CJI97_003635, B9J08_001497, B9J08_000720, B9J08_001047, CJI97_001954, CJI97_003030, CJI97_004162, CJI97_003132, CJI97_000051, B9J08_002800, CJI97_004228, B9J08_003784, CJI97_003856, CJI97_004831, CJI97_000488, CJI97_002406, CJI97_001457, CJI97_003763, CJI97_004832, B9J08_003748, CJI97_003507,
B9J08_004051, B9J08_003660, B9J08_002410, CJI97_003572, CJI97_003457, CJI97_003833, PRP22, CJI97_001937, B9J08_000193, CJI97_002218, CJI97_004776, CJI97_001440, CJI97_004067, CJI97_001275, CJI97_004276, CJI97_003271, B9J08_002197, CJI97_003226, B9J08_004993, CJI97_000190, CJI97_001529, CJI97_001194, B9J08_004055, CJI97_001796, B9J08_004619,
CJI97_000905, CJI97_001268, B9J08_004094, B9J08_003956, B9J08_002649, B9J08_002113, CJI97_004383, CJI97_001472, CJI97_004816, CJI97_002896, CJI97_000196, CJI97_005456, CJI97_002959, B9J08_005363, B9J08_000575, B9J08_001878, CJI97_003949, B9J08_004740, CJI97_004943, CJI97_002615, CJI97_004430, CJI97_004721, B9J08_001077, B9J08_001941, B9J08_005496,
CJI97_001092, CJI97_003867, CJI97_004066, CJI97_004712, CJI97_001461, CJI97_000114, CJI97_002315, CJI97_003973, CJI97_000592, CJI97_002513, B9J08_000870, B9J08_002794, CJI97_003801, CJI97_003577, B9J08_004041, B9J08_003497, B9J08_004367, CJI97_002474, B9J08_003592, CJI97_001678, B9J08_003282, CJI97_001276, CJI97_004603, B9J08_005385, B9J08_005085,
B9J08_002602, CJI97_001882, B9J08_005142, CJI97_003571, B9J08_002393, B9J08_003498, CJI97_001109, CJI97_001484, B9J08_004001, B9J08_001512, B9J08_002861, B9J08_001796, B9J08_000917, B9J08_004736, B9J08_001329, CJI97_002427, CJI97_001261, B9J08_004170, CJI97_000925, B9J08_004849, CJI97_002689, B9J08_001632, B9J08_000081, B9J08_001146, B9J08_001062,
CJI97_004496, CJI97_001748, B9J08_003876, CJI97_002632, CJI97_003663, B9J08_000310, B9J08_003273, B9J08_004164, CJI97_002656, B9J08_003094, B9J08_004796, B9J08_001769, B9J08_003098, B9J08_001363, CJI97_000993, B9J08_000399, CJI97_003084, B9J08_004414, B9J08_001693, B9J08_005515, CJI97_004234, CJI97_003948, CJI97_004038, B9J08_001960, CJI97_005468,
B9J08_001439, CJI97_001836, CJI97_003673, B9J08_001276, B9J08_002033, CJI97_001837, B9J08_001134, B9J08_003795, B9J08_002605, B9J08_002636, B9J08_003432, CJI97_002602, CJI97_001414, B9J08_004636, CJI97_001068, CJI97_002428, B9J08_002293, B9J08_001644, B9J08_001166, CJI97_004696, B9J08_000590, CJI97_000721, B9J08_004730, CJI97_003334, B9J08_002913,
B9J08_000996, CJI97_005129, B9J08_001825, B9J08_002301, B9J08_001562, B9J08_003004, B9J08_001471, CJI97_001573, B9J08_000101, CJI97_001666, CJI97_004833, CJI97_001011, CJI97_003586, CJI97_005459, CJI97_002539, CJI97_000468, B9J08_002209, B9J08_000992, CJI97_000705, CJI97_003168, CJI97_004814, CJI97_000888, CJI97_004022, B9J08_002116, B9J08_003154,
CJI97_004058, B9J08_001919, B9J08_002787, CJI97_005076, B9J08_003382, B9J08_002483, B9J08_002124, CJI97_002977, CJI97_005139, CJI97_002917, B9J08_005116, B9J08_001328, CJI97_002377, CJI97_002848, CJI97_000775, CJI97_004639, CJI97_003659, CJI97_003794, CJI97_002026, CJI97_001330, B9J08_001566, B9J08_005045, CJI97_002457, CJI97_002887, B9J08_004438,
B9J08_001295, CJI97_003171, CJI97_004385, B9J08_005550, B9J08_003586, B9J08_000885, CJI97_003075, CJI97_002702, CJI97_001585, CJI97_005512, CJI97_000447, CJI97_002157, B9J08_003562, CJI97_002580, CJI97_003127, CJI97_002575, CJI97_003228, CJI97_001460, CJI97_003727, B9J08_003488, B9J08_001745, CJI97_002845, B9J08_004621, CJI97_005315, B9J08_003055,
B9J08_001716, B9J08_003259, CJI97_002307, B9J08_001495, CJI97_001844, CJI97_004198, B9J08_002094, CJI97_001310, CJI97_001474, CJI97_001564, CJI97_005597, CJI97_000903, CJI97_002304, B9J08_002339, CJI97_001502, CJI97_000935, B9J08_003414

GO term: nucleic acid binding
Binding to a nucleic acid.
Identifier: GO:0003676
Parent terms: is a binding
Child terms with annotated genes: transcription regulatory region nucleic acid binding (9); DNA binding (441); RNA binding (262); annealing activity (5)
